Kinase: DMPK (DM1 protein kinase)
Species: Homo sapiens
Database: KEA3, GTEx.coexp library
Content: genes co-expressed with the kinase across GTEx samples

Co-expressed genes (300):
LRRFIP1, FHOD3, PYGB, SORBS1, RNF216-IT1, DAPK3, CASQ2, HAND2, ADAMTSL3, SMTN, UBE2Q2, GPC4, SCMH1, MBNL1-AS1, SOBP, FILIP1, TNFSF12, MYOCD, SPOP, BCL9, VEZF1, RCAN2, FLNA, CAPZA2, RDH14,
METTL5, NME4, SGCB, LAMB2, NEK9, FAM20B, TNS1, PPP1R12A, GPR20, FYCO1, MAFK, PLEKHO1, DES, BCL7B, INPPL1, LINC00689, PDLIM7, ZNF768, CCDC107, CSPG4, PDZRN3, ZNF358, TSPAN2, EOGT, KCNMA1,
MITF, KLHL42, SETD1B, BMPR1A, SSC5D, RPTOR, MEF2D, MPDZ, DAG1, SLC39A13, DIP2C, FHL1, MAF1, TPM2, NFIC, RNASEH2C, MICOS10, PGM5, ADARB1, SIX5, CACNA1H, USP3-AS1, TIMM44, TBC1D1, SYDE2,
LARGE1, HSPB2, ANAPC16, DORIP1, KATNAL1, NDUFA11, LINC01266, KLHL23, LZTS2, JAM3, PPP1R12B, AOPEP, DHX35, IRAG1, PLN, ADCY5, VCL, MYH11, CSRP1, ENAH, RASSF3, HOXB2, ZNF71, RTL3, A2M-AS1,
CHMP3, HACD1, ITGA1, PRKAA2, MEIS1, DGKG, ARMC9, EPM2A, KCNQ4, NFIA, PTP4A3, MTFR1L, FBXO30, ACTG2, INPP5A, DMWD, PTGFRN, DMAC2, PKDCC, SBDS, PPP1CB, MRPL33, SELENOM, SRF, CFL2,
CBY1, COL4A5, CRIP2, LDLRAD2, WWTR1, TEAD2, CALD1, AKIP1, MXRA7, PTGES3L, TAGLN, NTN1, CCDC69, SORBS2, MUS81, FLNC, SLC29A1, DUSP3, CTF1, CCDC102A, LMOD1, ISCU, AP1S2, SYDE1, KANK2,
PRUNE2, ILK, EHBP1L1, MRPL10, ITGA9, FAM234A, SYNM, MARVELD1, RNF216, HSPB8, DNAJB5, SOD3, TTC23, JPH2, CAMK2G, EML1, CACNA1C, DMD, LDB3, OPN1SW, RAB9B, SLMAP, ARMCX1, PKIG, CZIB,
PRKG1, FOXP1, NIBAN1, SPEG, ZNF219, TGFB1I1, NPR2, FBXL22, ACTN1, SLC25A4, PALLD, TMOD1, TPM1, COL4A6, SGCD, ACTR1A, INAFM2, POPDC2, FERMT2, FUNDC2, ARHGEF25, RBPMS, HIF3A, SLC12A4, TOR1AIP1,
GUCY1A1, ARHGEF17, RAP1A, BAG2, ANKS1A, CACNB2, TLN1, ATP2B4, RILPL1, SVIL, RARB, FOXP2, COPZ2, PPP1R12C, HOXA4, PPP1R14A, MOB2, ITGA7, CCDC9B, DSTN, LIMS2, ALDH1B1, MRGPRF-AS1, MTCP1, DPYSL3,
HSPG2, CNN1, KIF13A, PCDH7, PRDM11, GJC1, METTL24, COQ9, KCNMB1, COX20, PARVA, FGL2, RNF150, REEP1, VIPR2, ARHGAP10, PDE3A, DIXDC1, SMC2-DT, LINC01278, POPDC1, SYNPO2, BTC, SLC2A4, SGCA,
LINC01273, RTL8B, NR1H2, FOXF2, SSPN, MAP3K20, CPXM2, HSPB6, LPP, RAMP1, CUEDC1, DENND2B, RHOQ, PCSK7, VPS45, SLC25A12, MYLK, GFOD3P, RASL12, HAND2-AS1, CDPF1, MAGI2-AS3, ITGB1BP2, MSRB2, ANGPTL1,
IGSF9B, ANTXR2, TSPAN18, SEMA3A, A4GALT, NRP2, ACTA2-AS1, RBPMS2, CAVIN1, CBX7, MYL6, CC2D2A, MYL9, NEXN, MRGPRF, PDLIM3, MSRB3, HSPB7, TEAD3, HS1BP3, NKX6-1, PDE5A, RRAS, RWDD1, S1PR3
